# microcephaly-intellectual disability-sensorineural hearing loss-epilepsy-abnormal muscle tone syndrome

Organism: Homo sapiens
Source: GenCC gene-disease validity submissions

Genes (1):
- AFG2A (AAA ATPase AFG2A): strong (autosomal recessive, Labcorp Genetics (formerly Invitae)) PMID:26299366; supportive (autosomal recessive, Orphanet) PMID:26299366; strong (autosomal recessive, PanelApp Australia) PMID:29343804 PMID:30009132; definitive (autosomal recessive, G2P) PMID:26299366

Identifier: MONDO:0014698
